Organism: Schizosaccharomyces pombe
Source: PomBase single-locus phenotype annotations

Genes whose perturbation gives this phenotype (8):
- atf1 (Atf-CREB family transcription factor Atf1): atf1delta (deletion, Chromatin immunoprecipitation experiment) PMID:37913773
- clr4 (histone lysine H3-K9 methyltransferase (Suv39) Clr4): clr4delta (deletion, microscopy) PMID:20661445; clr4delta (deletion, Chromatin immunoprecipitation experiment) PMID:40132111
- cut3 (condensin complex SMC subunit Smc4): cut3-477 (amino_acid_mutation, Not assayed or wild type, Chromatin immunoprecipitation experiment) PMID:40132111
- dcr1 (dicer): dcr1delta (deletion, Chromatin immunoprecipitation experiment) PMID:40132111
- gad8 (serine/threonine protein kinase (AGC family) Gad8): gad8delta (deletion, Chromatin immunoprecipitation experiment) PMID:41258116
- nuc1 (DNA-directed RNA polymerase I core subunit Nuc1): nuc1-632 (unknown, Not assayed or wild type, Chromatin immunoprecipitation experiment) PMID:40132111
- rpb2 (DNA-directed RNA polymerase II subunit Rpb2): rpb2-m203 (amino_acid_mutation, Not assayed or wild type, Chromatin immunoprecipitation experiment) PMID:40132111
- tor1 (TORC2 serine/threonine protein kinase Tor1): tor1delta (deletion, Chromatin immunoprecipitation experiment) PMID:41258116

Phenotype: normal protein localization to chromatin rDNA
A cell phenotype observed in the vegetative growth phase of the life cycle in which the localization of a protein to parts of the chromosome containing ribosomal DNA is normal (i.e. indistinguishable from wild type).
Identifier: FYPO:0002625
Synonyms: normal protein localisation to rDNA; normal protein localization to rDNA during vegetative growth; normal protein localization to ribosomal DNA
Parent terms: is a normal protein localization during vegetative growth
